Organism: Caenorhabditis elegans
Source: WormEnrichr library Coexpression Predicted GO Biological Process 2018
Set type: genes predicted for the term from their co-expression with genes already linked to it

Genes (200):
aat-5, abts-3, acr-12, acr-2, acy-1, acy-2, aex-3, aex-6, amt-3, apl-1, atgp-1, avr-14, B0198.3, bug-1, cab-1, cal-4, camt-1, cat-1, cca-1, ccb-1, cccp-1, cdk-14, cdka-1, ceh-18, cha-1,
che-12, che-3, cho-1, ckk-1, ckr-2, cle-1, clip-1, cmk-1, cpna-5, daf-37, daf-5, dlk-1, dop-2, dop-3, dop-5, dyc-1, dyn-1, eat-16, eat-4, egl-19, egl-2, egl-21, egl-30, egl-36, egl-8,
exc-7, F10E7.9, F21D12.3, feh-1, flp-1, flp-18, flp-9, frm-3, gar-1, gar-2, gar-3, gbb-1, gbb-2, glc-3, glc-4, glr-1, glr-5, gnrr-4, gpa-7, gpcp-1, gsa-1, hda-4, hif-1, hlh-30, ida-1,
jnk-1, jph-1, kcc-2, kin-1, kin-2, kin-29, kin-36, klu-1, lad-2, lgc-38, lgc-39, lgc-46, lgc-55, lgc-56, lgc-58, lin-14, lin-18, lin-2, lron-14, madd-4, mapk-15, marc-5, mca-2, mec-1, mec-18,
mec-2, mec-4, mec-7, mec-9, mef-2, mgl-2, mgl-3, nac-3, nca-2, ncx-4, nhr-3, nhr-31, nlg-1, nlp-14, nmr-1, npr-16, npr-18, npr-28, npr-3, olrn-1, pde-1, pde-4, pdfr-1, pkc-1, pkc-2,
plc-1, plx-2, ptb-1, ptl-1, ptp-3, qui-1, rab-3, rab-37, ras-1, rbf-1, rfip-1, rga-6, rimb-1, sad-1, saeg-1, sbt-1, scd-2, sem-4, slo-1, slo-2, snet-1, snf-11, sng-1, snt-1, snt-4,
snt-7, soc-2, sol-1, stn-1, svh-5, syd-1, tag-180, tax-6, tbc-16, tbc-8, tmc-1, tom-1, tpa-1, trk-1, trp-1, trp-2, twk-17, twk-18, twk-43, tyra-3, ubc-17, uig-1, unc-10, unc-103, unc-104,
unc-13, unc-14, unc-16, unc-17, unc-18, unc-2, unc-25, unc-36, unc-41, unc-43, unc-47, unc-49, unc-53, unc-58, unc-64, unc-7, unc-70, unc-73, unc-77, unc-79, unc-80, unc-9, unc-96, zag-1, zfh-2

Gene list: regulation of excretion (GO:0044062)
